positive regulation of leukocyte migration
Homo sapiens, Harmonizome dataset GO Biological Process Annotations 2023

Any process that activates or increases the frequency, rate, or extent of leukocyte migration. (Gene Ontology, GO_0002687)

Link: http://amigo.geneontology.org/amigo/term/GO_0002687
Set type: biological process
Association: gene-biological process associations from curated gene annotations
Measurement: association by literature curation

Genes (32):
PLVAP MDK CSF1 F7 LYVE1 NCKAP1L IL6 ZP3 THY1 IL6R EDN3 TNF IL4 ICAM1 XCL1 FUT7 MIA3 EDN2 TNFSF18 PTN LGALS3 PRSS56 FUT4 F2RL1 ADAM8
ZNF580 VEGFA ADAM17 JAM3 AIF1 MADCAM1 TNFRSF18
